# pseudo-TORCH syndrome 3

Organism: Homo sapiens
Source: GenCC gene-disease validity submissions

Genes (1):
- STAT2 (signal transducer and activator of transcription 2): strong (autosomal recessive, Labcorp Genetics (formerly Invitae)) PMID:31836668 PMID:32092142; limited (autosomal recessive, G2P); supportive (autosomal recessive, Orphanet) PMID:31836668 PMID:32092142

Identifier: MONDO:0030044
